Gene set: PMC2405801__F2
Species: Homo sapiens
Database: Harmonizome dataset PFOCR Pathway Figure Associations 2023
Description: Description of possible involved signalling pathways (Pathway Figure Optical Character Recognition, )
Study: PMC2405801
Link: https://pfocr.wikipathways.org/figures/PMC2405801__F2.html
Set type: pathway

Genes (8):
- ATF2 (activating transcription factor 2)
- CDC42 (cell division cycle 42)
- EGF (epidermal growth factor)
- EGFR (epidermal growth factor receptor)
- ELK1 (ETS transcription factor ELK1)
- GRB2 (growth factor receptor bound protein 2)
- RAC1 (Rac family small GTPase 1)
- TYR (tyrosinase)
